Organism: Homo sapiens
Source: Harmonizome dataset GlyGen Glycosylated Proteins
Set type: glycan
Association: protein-ligand (chemical) associations curated from protein association studies
Measurement: association by literature curation

Genes (16):
VWF, ORM2, PSAP, PLG, CGA, AFP, REN, F10, SELL, CGB3, IFNG, EPO, IGHA1, NAGA, ALPI, LCAT

Gene list: G29857RC
Link: https://glygen.org/glycan/G29857RC
